Organism: Mus musculus
Source: Gene Ontology annotations
Aspect: biological process
Evidence codes: IDA direct assay; IMP mutant phenotype; ISO sequence orthology

Genes annotated directly (18):
- Ehmt2 (euchromatic histone lysine N-methyltransferase 2): acts upstream of or within, IMP (occurs in spermatocyte) PMID:17599069
- Prmt1 (protein arginine N-methyltransferase 1): acts upstream of or within, ISO | involved in, ISO
- Btg2 (BTG anti-proliferation factor 2): acts upstream of or within, IDA PMID:8663146
- Snrpb (small nuclear ribonucleoprotein B): acts upstream of or within, ISO PMID:18495660
- Prdm12 (PR domain containing 12): acts upstream of or within, IDA PMID:26005867; ISO PMID:26005867
- Pcmt1 (protein-L-isoaspartate (D-aspartate) O-methyltransferase 1): acts upstream of or within, IDA PMID:12023972 | involved in, ISO
- Mettl21c (methyltransferase 21C, AARS1 lysine): involved in, IDA PMID:32611769; ISO
- Etf1 (eukaryotic translation termination factor 1): acts upstream of or within, ISO PMID:18539146
- Comt (catechol-O-methyltransferase): acts upstream of or within, IMP PMID:17724020
- Setd7 (SET domain containing (lysine methyltransferase) 7): involved in, IDA PMID:27292644
- Btg1 (BTG anti-proliferation factor 1): acts upstream of or within, IDA PMID:8663146
- Gspt1 (G1 to S phase transition 1): acts upstream of or within, ISO PMID:18539146
- Snrpd3 (small nuclear ribonucleoprotein D3): acts upstream of or within, ISO PMID:18495660
- Icmt (isoprenylcysteine carboxyl methyltransferase): acts upstream of or within, IMP (occurs in fibroblast; has input Rab3d) PMID:11121396
- Gm15222 (predicted gene 15222): acts upstream of or within, IMP PMID:35531098
- Lcmt1 (leucine carboxyl methyltransferase 1): acts upstream of or within, IMP (has input Ppp2ca) PMID:23840384; ISO
- Carm1 (coactivator-associated arginine methyltransferase 1): acts upstream of or within, IMP (occurs in fibroblast; has input Crebbp) PMID:12756295; IMP (occurs in fibroblast; has input Pabpc1) PMID:12756295
- Ilf3 (interleukin enhancer binding factor 3): acts upstream of or within, ISO PMID:10749851

Genes annotated directly: involved in, ISO (7):
Prmt5, Mettl22, Bhmt, Fam98a, Fam98b, Prmt8, Mtr

Further genes annotated to more specific terms (31):
- Ehmt1 (euchromatic histone methyltransferase 1)
- Ndufaf7 (NADH:ubiquinone oxidoreductase complex assembly factor 7)
- Aspscr1 (ASPSCR1 tether for SLC2A4, UBX domain containing)
- Gnmt (glycine N-methyltransferase)
- Vcp (valosin containing protein)
- Setd6 (SET domain containing 6)
- Rab3b (RAB3B, member RAS oncogene family)
- Smyd2 (SET and MYND domain containing 2)
- Atpsckmt (ATP synthase C subunit lysine N-methyltransferase)
- Eef1akmt1 (EEF1A alpha lysine methyltransferase 1)
- Eef1akmt2 (EEF1A lysine methyltransferase 2)
- Prmt3 (protein arginine N-methyltransferase 3)
- Kmt5a (lysine methyltransferase 5A)
- Wdr5 (WD repeat domain 5)
- Rab6a (RAB6A, member RAS oncogene family)
- Vcpkmt (valosin containing protein lysine (K) methyltransferase)
- Ntmt1 (N-terminal Xaa-Pro-Lys N-methyltransferase 1)
- Kmt2a (lysine (K)-specific methyltransferase 2A)
- Eef1akmt3 (EEF1A lysine methyltransferase 3)
- Setd3 (SET domain containing 3)
- Setd2 (SET domain containing 2)
- Eef2kmt (eukaryotic elongation factor 2 lysine methyltransferase)
- Ntmt2 (N-terminal Xaa-Pro-Lys N-methyltransferase 2)
- Prmt7 (protein arginine N-methyltransferase 7)
- Camkmt (calmodulin-lysine N-methyltransferase)
- Antkmt (adenine nucleotide translocase lysine methyltransferase)
- Prdm1 (PR domain containing 1, with ZNF domain)
- Rab3d (RAB3D, member RAS oncogene family)
- Trmt112 (tRNA methyltransferase 11-2)
- Lcmt2 (leucine carboxyl methyltransferase 2)
- Mettl18 (methyltransferase like 18)

GO term: protein methylation
The addition of a methyl group to a protein amino acid. A methyl group is derived from methane by the removal of a hydrogen atom.
Identifier: GO:0006479
Synonyms: protein amino acid methylation
Parent terms: is a protein alkylation; is a macromolecule methylation
Child terms with annotated genes: N-terminal protein amino acid methylation (3); C-terminal protein methylation (3); peptidyl-histidine methylation (1); peptidyl-lysine methylation (21); peptidyl-cysteine methylation (3); peptidyl-arginine methylation (8); peptidyl-glutamine methylation (1)
